Kinase: DAPK1 (death associated protein kinase 1)
Organism: Homo sapiens
Source: KEA3, PTMsigDB library
Content: substrates from PTMsigDB

Substrates (12):
PIN1, BECN1, HSF1, MYL12B, CAMKK2, RPL13A, GRIN2B, DAPK1, TP53, MCM3, RIGI, TPM1
